Organism: Xenopus laevis
Source: Gene Ontology annotations
Aspect: molecular function
Evidence codes: IEA electronic annotation

Genes annotated directly: enables, IEA (5):
rnaseh1.2.L, rnaseh1.2.S, rnaseh1.L, rnaseh1.S, rnaseh2a.L

GO term: RNA-DNA hybrid ribonuclease activity
Catalysis of the endonucleolytic cleavage of RNA in RNA-DNA hybrids to 5'-phosphomonoesters.
Identifier: GO:0004523
Synonyms: calf thymus ribonuclease H activity; ribonuclease H activity; RNase H activity
Parent terms: is a RNA endonuclease activity producing 5'-phosphomonoesters, hydrolytic mechanism
